Disease: multiple epiphyseal dysplasia 3
Species: Mus musculus
Database: Alliance of Genome Resources disease annotations
Description: A multiple epiphyseal dysplasia due to collagen 9 anomaly that has material basis in heterozygous mutation in the COL9A3 gene on chromosome 20q13.
Identifier: DOID:0070304
Synonyms: EDM3; multiple epiphyseal dysplasia 3 with or without myopathy
Parent terms: is a autosomal dominant disease; is a multiple epiphyseal dysplasia due to collagen 9 anomaly
Evidence codes: IEA electronic annotation

Associated genes (1):
- Col9a3 (collagen, type IX, alpha 3): implicated via orthology, IEA based on COL9A3 (Hsa)
